# sterol O-acyltransferase activity

Organism: Rattus norvegicus
Source: Gene Ontology annotations
Aspect: molecular function
Evidence codes: IDA direct assay; IEA electronic annotation; ISO sequence orthology; ISS sequence or structural similarity

Catalysis of the reaction: a long-chain fatty acyl-CoA + a sterol = a sterol ester + CoA.

Genes annotated directly (2):
- Soat1 (sterol O-acyltransferase 1): enables, IDA PMID:9555010; IEA; ISS; ISO
- Soat2 (sterol O-acyltransferase 2): enables, IDA PMID:12217884; IEA; ISS; ISO

Further genes annotated to more specific terms (1):
- Acat1 (acetyl-CoA acetyltransferase 1)

Identifier: GO:0004772
Parent terms: is a acyltransferase activity, transferring groups other than amino-acyl groups
Child terms with annotated genes: cholesterol O-acyltransferase activity (3)
